Organism: Homo sapiens
Source: Harmonizome dataset GO Biological Process Annotations 2025
Set type: biological process
Association: gene-biological process associations from curated gene annotations
Measurement: association by literature curation

Genes (1):
TNFAIP3

Set: B-1 B cell homeostasis
The process of regulating the proliferation and elimination of B cells of the B-1 subset such that the total number of B-1 B cells within a whole or part of an organism is stable over time in the absence of an outside stimulus. B-1 B cells are a distinct subset of B cells characterized as being CD5 positive, found predominantly in the peritoneum, pleural cavities, and spleen, and enriched for self-reactivity. (Gene Ontology, GO_0001922)
Link: http://amigo.geneontology.org/amigo/term/GO:0001922
